Compound: PD132118
Species: Homo sapiens
Database: Probes & Drugs

Targets (7):
- GRIN2B (glutamate ionotropic receptor NMDA type subunit 2B): biochemical pActivity 5.28
- GRIN2D (glutamate ionotropic receptor NMDA type subunit 2D): biochemical pActivity 5.28
- GRIN2C (glutamate ionotropic receptor NMDA type subunit 2C): biochemical pActivity 5.28
- GRIN3B (glutamate ionotropic receptor NMDA type subunit 3B): biochemical pActivity 5.28
- GRIN1 (glutamate ionotropic receptor NMDA type subunit 1): biochemical pActivity 5.28
- GRIN3A (glutamate ionotropic receptor NMDA type subunit 3A): biochemical pActivity 5.28
- GRIN2A (glutamate ionotropic receptor NMDA type subunit 2A): biochemical pActivity 5.28
